# somite 22

Organism: Danio rerio
Source: FishEnrichr library Phenotype GeneRIF Predicted zscore
Set type: genes predicted for the term from their co-expression with genes already linked to it

Genes (83):
cldn15lb, tdgf1, chrd, slc2a2, sox32, foxa3, gsc, efnb2b, tjp3, gpx4a, elovl7b, dkk1b, bms1, mxtx2, mespba, grhl3, gar1, tbx16, cart4, hsd17b4, apoc1, akap12b, ftr82, foxa2, met,
slco1d1, csad, chd7, gata5, smad5, hes3, med24, her5, wnt11, wnt8a, fgf8a, foxi1, irx7, sall4, cdx4, lft1, aplnrb, tbx16l, cxadr, nog1, dvl2, eepd1, lft2, ephb4b, leg1.1,
dhx33, klf17, hspb1, f10, leg1.2, dhrs9, kcng4b, cat, bmp7a, cdc6, noto, snai1a, shbg, rdh1, esr2b, pou5f3, igf1, her1, pnn, ctcf, ttpa, gata6, hnf1ba, soat2, has2,
angptl6, st3gal7, nucleolin, mttp, fbl, ror2, agt, her11
